Organism: Mus musculus
Source: miEAA, miRPathDB GO Biological process mature

microRNAs (2):
- mmu-miR-509-5p
- mmu-miR-713

microRNA set: regulation of DNA-templated transcription in response to stress
